ovarian carcinoma
Mus musculus, miEAA, MNDR mature

microRNAs (2):
- mmu-miR-199a-3p
- mmu-miR-93-5p
